regulation of cyclic nucleotide metabolic process
Homo sapiens, Harmonizome dataset GO Biological Process Annotations 2015

Any process that modulates the frequency, rate or extent of the chemical reactions and pathways involving cyclic nucleotides. (Gene Ontology, GO_0030799)

Link: http://amigo.geneontology.org/amigo/term/GO:0030799
Set type: biological process

Genes (151):
ABCA1 ACR ADCY7 ADCYAP1 ADCYAP1R1 ADM ADORA2A ADORA2B ADORA3 ADRA2A ADRB1 ADRB2 ADRB3 AIPL1 AKAP12 AKAP5 AKAP6 APLP1 APOE AVP AVPR2 CALCA CALCR CALCRL CAP1
CAP2 CCR2 CEP290 CHRM1 CHRM2 CHRM3 CHRM4 CHRM5 CRH CRHR1 CXCL10 CXCL11 CXCL9 DRD1 DRD2 DRD3 DRD4 DRD5 EDN1 EDNRA EDNRB EGLN1 FSHR FZD2 GABBR1
GABBR2 GALR1 GALR2 GALR3 GCG GHRH GHRHR GIPR GLP1R GNAI2 GNAI3 GNAL GNG7 GPER1 GPR161 GPR21 GPR3 GPR52 GPR65 GPR87 GRM2 GRM3 GRM7 GRM8 GSK3A
GUCA1A GUCA1B GUCA1C GUCA2A GUCA2B GUCY1A1 GUCY1A2 HRH1 HRH2 HRH3 HRH4 HTR1B HTR1E HTR4 INSL3 LHCGR LTB4R2 MAPK7 MC1R MC2R MC3R MC4R MC5R MRAP MRAP2
MTNR1A NF1 NHERF4 NOS1 NOS2 NOS3 NPFFR2 NPPC NPR1 NPR3 NPY2R NTRK1 NTRK2 OPRM1 OSTN OXER1 P2RY11 P2RY13 PALM PDE2A PDE5A PF4 PKD2 PRKCA PTGIR
PTH PTHLH PTK2B RACK1 RAF1 RAMP1 RAMP2 RAPGEF3 RCVRN RLN2 RUNDC3A RXFP2 SSTR4 TAAR1 TAAR2 TAAR5 TAAR6 TAAR8 THBS1 TIMP2 TSHR UCN VEGFA VIP VIPR2
WNT5A
